sepiapterin reductase (NADP+) activity
Drosophila melanogaster, Gene Ontology annotations

Catalysis of the reactions: 7,8-dihydrobiopterin + NADP+ = sepiapterin + NADPH + H+ and (6R)-L-erythro-5,6,7,8-tetrahydrobiopterin + 2 NADP+ = 6-pyruvoyl-5,6,7,8-tetrahydropterin + 2 H+ + 2 NADPH.

Identifier: GO:0004757
Parent terms: is a oxidoreductase activity, acting on the CH-OH group of donors, NAD or NADP as acceptor
Aspect: molecular function
Evidence codes: IBA biological aspect of ancestor; IDA direct assay; IEA electronic annotation

Genes annotated directly (2):
- CG12116 (uncharacterized protein): enables, IBA
- Sptr (Sepiapterin reductase): enables, IDA PMID:114164; IDA PMID:7951268; IDA PMID:8936046; IEA; 1 more
